PID_TCR_JNK_PATHWAY
Rattus norvegicus, MSigDB C2, Enrichment Map gene sets

Note: members projected from human orthologs

Genes (14):
- Map3k1 (mitogen-activated protein kinase kinase kinase 1)
- Jun (Jun proto-oncogene, AP-1 transcription factor subunit)
- Prkcb (protein kinase C, beta)
- Crk (CRK proto-oncogene, adaptor protein)
- Map3k7 (mitogen activated protein kinase kinase kinase 7)
- Grap2 (GRB2-related adaptor protein 2)
- Lat (linker for activation of T cells)
- Lcp2 (lymphocyte cytosolic protein 2)
- Crkl (CRK like proto-oncogene, adaptor protein)
- Map3k8 (mitogen-activated protein kinase kinase kinase 8)
- Dbnl (drebrin-like)
- Map2k4 (mitogen activated protein kinase kinase 4)
- Mapk8 (mitogen-activated protein kinase 8)
- Map4k1 (mitogen activated protein kinase kinase kinase kinase 1)
